Organism: Caenorhabditis elegans
Source: WormBase anatomy annotations

Genes expressed here (1):
- hcp-3 (Histone H3-like centromeric protein hcp-3): uncertain, WBPaper00005281

Structure: Cppapa
embryonic cell
Identifier: WBbt:0006491
Parent terms: is a embryonic cell
